# PMC8519939-41525 2021 248 MOESM5 ESM.xlsx-SIRNA EIF4GI UP-Ensemble Gene ID

Organism: Homo sapiens
Source: Enrichr library Rummagene signatures
Set type: gene sets mined from supplementary tables of open-access papers
Resource: https://rummagene.com/

Labelled up (94):
- ASAH1 (N-acylsphingosine amidohydrolase 1)
- KIF2A (kinesin family member 2A)
- UBE2E1 (ubiquitin conjugating enzyme E2 E1)
- CCT4 (chaperonin containing TCP1 subunit 4)
- CSE1L (chromosome segregation 1 like)
- HADHB (hydroxyacyl-CoA dehydrogenase trifunctional multienzyme complex subunit beta)
- SAA2 (serum amyloid A2)
- ASS1 (argininosuccinate synthase 1)
- GSS (glutathione synthetase)
- SUN2 (Sad1 and UNC84 domain containing 2)
- IGF2R (insulin like growth factor 2 receptor)
- ADSL (adenylosuccinate lyase)
- MIA3 (MIA SH3 domain ER export factor 3)
- CTSH (cathepsin H)
- DDX50 (DExD-box helicase 50)
- INPP5D (inositol polyphosphate-5-phosphatase D)
- SAA1 (serum amyloid A1)
- SUGCT (succinyl-CoA:glutarate-CoA transferase)
- NSG1 (neuronal vesicle trafficking associated 1)
- NONO (non-POU domain containing octamer binding)
- ST13P4 (ST13, Hsp70 interacting protein pseudogene 4)
- GLUD1 (glutamate dehydrogenase 1)
- GPR15 (G protein-coupled receptor 15)
- LETMD1 (LETM1 domain containing 1)
- PSAP (prosaposin)
- ALDH7A1 (aldehyde dehydrogenase 7 family member A1)
- PYGL (glycogen phosphorylase L)
- PTPN13 (protein tyrosine phosphatase non-receptor type 13)
- ATF3 (activating transcription factor 3)
- HTRA2 (HtrA serine peptidase 2)
- NCAPD2 (non-SMC condensin I complex subunit D2)
- ZFP36L2 (ZFP36 like 2 zinc finger CCCH-type)
- TCTN1 (tectonic family member 1)
- TNNT1 (troponin T1, slow skeletal type)
- XPC (XPC complex subunit, DNA damage recognition and repair factor)
- LRPAP1 (LDL receptor related protein associated protein 1)
- SAMM50 (SAMM50 sorting and assembly machinery component)
- CAMLG (calcium modulating ligand)
- CEBPD (CCAAT enhancer binding protein delta)
- SLC25A5 (solute carrier family 25 member 5)
- FBXO46 (F-box protein 46)
- PSME1 (proteasome activator subunit 1)
- THADA (THADA armadillo repeat containing)
- DDX54 (DEAD-box helicase 54)
- FRAT2 (FRAT regulator of Wnt signaling pathway 2)
- SPART (spartin)
- ECI1 (enoyl-CoA delta isomerase 1)
- EIF3K (eukaryotic translation initiation factor 3 subunit K)
- ESYT1 (extended synaptotagmin 1)
- TXNIP (thioredoxin interacting protein)
- CPNE1 (copine 1)
- ST13P5 (ST13, Hsp70 interacting protein pseudogene 5)
- ST13 (ST13 Hsp70 interacting protein)
- CCN5 (cellular communication network factor 5)
- DRG1 (developmentally regulated GTP binding protein 1)
- NDUFS8 (NADH:ubiquinone oxidoreductase core subunit S8)
- CA2 (carbonic anhydrase 2)
- CTSC (cathepsin C)
- SPRR1A (small proline rich protein 1A)
- RMND1 (required for meiotic nuclear division 1 homolog)
- ATP5F1A (ATP synthase F1 subunit alpha)
- PAPSS1 (3'-phosphoadenosine 5'-phosphosulfate synthase 1)
- MRPS30 (mitochondrial ribosomal protein S30)
- DAG1 (dystroglycan 1)
- SETDB1 (SET domain bifurcated histone lysine methyltransferase 1)
- CORO1B (coronin 1B)
- HSPD1 (heat shock protein family D (Hsp60) member 1)
- NQO1 (NAD(P)H quinone dehydrogenase 1)
- CSDE1 (cold shock domain containing E1)
- SLC25A3 (solute carrier family 25 member 3)
- EMC9 (ER membrane protein complex subunit 9)
- INTS13 (integrator complex subunit 13)
- ATP1A1 (ATPase Na+/K+ transporting subunit alpha 1)
- PDHA1 (pyruvate dehydrogenase E1 subunit alpha 1)
- TRAF3IP2 (TRAF3 interacting protein 2)
- AFG3L2 (AFG3 like matrix AAA peptidase subunit 2)
- PMPCB (peptidase, mitochondrial processing subunit beta)
- FXYD3 (FXYD domain containing ion transport regulator 3)
- GIN1 (gypsy retrotransposon integrase 1)
- LAP3 (leucine aminopeptidase 3)
- BTG2 (BTG anti-proliferation factor 2)
- TCF25 (TCF25 ribosome quality control complex subunit)
- MTO1 (mitochondrial tRNA translation optimization 1)
- GLUD2 (glutamate dehydrogenase 2)
- S100A14 (S100 calcium binding protein A14)
- HSPB1 (heat shock protein family B (small) member 1)
- PERP (p53 apoptosis effector related to PMP22)
- UQCRC2 (ubiquinol-cytochrome c reductase core protein 2)
- SLCO1A2 (solute carrier organic anion transporter family member 1A2)
- DTX4 (deltex E3 ubiquitin ligase 4)
- EID1 (EP300 interacting inhibitor of differentiation 1)
- MPV17 (mitochondrial inner membrane protein MPV17)
- SPRR1B (small proline rich protein 1B)
- MATR3 (matrin 3)

Study: PMC8519939
